Disease: amphetamine abuse
Species: Xenopus laevis
Database: Alliance of Genome Resources disease annotations
Description: A substance abuse that involves the recurring use of amphetamines despite negative consequences.
Identifier: DOID:670
Synonyms: amphetamine-related disorder; amphetamine-related disorders; amphetamine use disorder
Parent terms: is a substance abuse
Evidence codes: IEA electronic annotation

Associated genes (16):
- gad1.2.L (glutamate decarboxylase 1 (brain, 67kDa), gene 2 L homeolog): implicated via orthology, IEA based on GAD1 (Hsa)
- cfh.L (complement factor H L homeolog): marker via orthology, IEA based on CFH (Hsa)
- gabbr1.L (gamma-aminobutyric acid (GABA) B receptor, 1 L homeolog): implicated via orthology, IEA based on GABBR1 (Hsa)
- gabbr1.S (gamma-aminobutyric acid (GABA) B receptor, 1 S homeolog): implicated via orthology, IEA based on GABBR1 (Hsa)
- gabrg2.S (gamma-aminobutyric acid (GABA) A receptor, gamma 2 S homeolog): implicated via orthology, IEA based on GABRG2 (Hsa)
- comt.2.S (catechol-O-methyltransferase gene 2 S homeolog): implicated via orthology, IEA based on COMT (Hsa)
- gad1.L (glutamate decarboxylase 1 L homeolog): implicated via orthology, IEA based on GAD1 (Hsa)
- comt.S (catechol-O-methyltransferase S homeolog): implicated via orthology, IEA based on COMT (Hsa)
- gabrg2.L (gamma-aminobutyric acid (GABA) A receptor, gamma 2 L homeolog): implicated via orthology, IEA based on GABRG2 (Hsa)
- comt.L (catechol-O-methyltransferase L homeolog): implicated via orthology, IEA based on COMT (Hsa)
- akt1.S (AKT serine/threonine kinase 1 S homeolog): implicated via orthology, IEA based on AKT1 (Hsa)
- gad1.2.S (glutamate decarboxylase 1 (brain, 67kDa), gene 2 S homeolog): implicated via orthology, IEA based on GAD1 (Hsa)
- cfh.S (complement factor H S homeolog): marker via orthology, IEA based on CFH (Hsa)
- akt1.L (AKT serine/threonine kinase 1 L homeolog): implicated via orthology, IEA based on AKT1 (Hsa)
- gad1.S (glutamate decarboxylase 1 S homeolog): implicated via orthology, IEA based on GAD1 (Hsa)
- gad2.L (glutamate decarboxylase 2 L homeolog): implicated via orthology, IEA based on GAD2 (Hsa)
